Talipes Cavus
Homo sapiens, Rat Genome Database disease ontology annotations

A foot deformity in which the arch of the foot is high and often the heel adducted.

Identifier: DOID:9008305
Synonyms: Cavovarus Foot Deformities; Cavovarus Foot Deformity; Cavus Deformities; Cavus Deformity; Cavus Foot; High Arched Foot
Parent terms: is a Talipes
Evidence codes: IAGP association of genotype and phenotype

Genes annotated directly (62):
- ABCA4 (ATP binding cassette subfamily A member 4): IAGP from ClinVar PMID:11017087
- ABCC9 (ATP binding cassette subfamily C member 9): IAGP from ClinVar PMID:22608503
- AHDC1 (AT-hook DNA binding motif containing 1): IAGP from ClinVar PMID:25741868
- ALS2 (alsin Rho guanine nucleotide exchange factor ALS2): IAGP from ClinVar PMID:37091313
- AP4M1 (adaptor related protein complex 4 subunit mu 1): IAGP from ClinVar PMID:17576681
- ATL1 (atlastin GTPase 1): IAGP from ClinVar PMID:25741868
- ATM (ATM serine/threonine kinase): IAGP from ClinVar PMID:10425038; IAGP from ClinVar PMID:11889466
- ATP1A3 (ATPase Na+/K+ transporting subunit alpha 3): IAGP from ClinVar PMID:25741868
- ATXN1 (ataxin 1): IAGP from ClinVar PMID:25741868
- ATXN3 (ataxin 3): IAGP from ClinVar PMID:25741868
- CACNA1A (calcium voltage-gated channel subunit alpha1 A): IAGP from ClinVar PMID:15173248; IAGP from ClinVar PMID:25741868
- CFTR (CF transmembrane conductance regulator): IAGP from ClinVar PMID:11186891
- CLCN1 (chloride voltage-gated channel 1): IAGP from ClinVar PMID:10360989; IAGP from ClinVar PMID:10430417; IAGP from ClinVar PMID:17932099; 4 more
- COL6A2 (collagen type VI alpha 2 chain): IAGP from ClinVar PMID:25741868; IAGP from ClinVar PMID:37091313
- COL6A3 (collagen type VI alpha 3 chain): IAGP from ClinVar PMID:15689448; IAGP from ClinVar PMID:25741868; IAGP from ClinVar PMID:28492532
- COMP (cartilage oligomeric matrix protein): IAGP from ClinVar PMID:25741868
- CREBBP (CREB binding lysine acetyltransferase): IAGP from ClinVar PMID:25741868
- CYC1 (cytochrome c1): IAGP from ClinVar PMID:28492532
- DES (desmin): IAGP from ClinVar PMID:25741868
- DHTKD1 (dehydrogenase E1 and transketolase domain containing 1): IAGP from ClinVar PMID:28492532
- DLG4 (discs large MAGUK scaffold protein 4): IAGP from ClinVar PMID:25741868
- DOCK7 (dedicator of cytokinesis 7): IAGP from ClinVar PMID:25741868
- DYNC1H1 (dynein cytoplasmic 1 heavy chain 1): IAGP from ClinVar PMID:16565160
- DYNC2I1 (dynein 2 intermediate chain 1): IAGP from ClinVar PMID:25741868
- ERCC4 (ERCC excision repair 4, endonuclease catalytic subunit): IAGP from ClinVar PMID:20221251
- FBLN5 (fibulin 5): IAGP from ClinVar PMID:21576112; IAGP from ClinVar PMID:25741868
- GARS1 (glycyl-tRNA synthetase 1): IAGP from ClinVar PMID:28492532
- GDAP1 (ganglioside induced differentiation associated protein 1): IAGP from ClinVar PMID:20232219; IAGP from ClinVar PMID:28492532
- GJB1 (gap junction protein beta 1): IAGP from ClinVar PMID:12325071
- IQSEC2 (IQ motif and Sec7 domain ArfGEF 2): IAGP from ClinVar PMID:17576681
- KCNC3 (potassium voltage-gated channel subfamily C member 3): IAGP from ClinVar PMID:25741868; IAGP from ClinVar PMID:35169784
- KMT2C (lysine methyltransferase 2C): IAGP from ClinVar PMID:25741868; IAGP from ClinVar PMID:28492532; IAGP from ClinVar PMID:37091313
- LITAF (lipopolysaccharide induced TNF factor): IAGP from ClinVar PMID:25741868
- MAFB (MAF bZIP transcription factor B): IAGP from ClinVar PMID:25741868
- MED25 (mediator complex subunit 25): IAGP from ClinVar PMID:25741868
- MFN2 (mitofusin 2): IAGP from ClinVar PMID:16762064; IAGP from ClinVar PMID:25741868
- MLH1 (mutL homolog 1): IAGP from ClinVar PMID:08808596
- MORC2 (MORC family CW-type zinc finger 2): IAGP from ClinVar PMID:25741868
- MPZ (myelin protein zero): IAGP from ClinVar PMID:37091313
- MRPS34 (mitochondrial ribosomal protein S34): IAGP from ClinVar PMID:25741868
- MT-TK (mitochondrially encoded tRNA lysine): IAGP from ClinVar PMID:12784281
- NAGLU (N-acetyl-alpha-glucosaminidase): IAGP from ClinVar PMID:10094189; IAGP from ClinVar PMID:37091313
- OPA1 (OPA1 mitochondrial dynamin like GTPase): IAGP from ClinVar PMID:25741868; IAGP from ClinVar PMID:37091313
- OSGEP (O-sialoglycoprotein endopeptidase): IAGP from ClinVar PMID:25741868
- PLCG2 (phospholipase C gamma 2): IAGP from ClinVar PMID:25741868
- PMP22 (peripheral myelin protein 22): IAGP from ClinVar PMID:37091313
- POLG (DNA polymerase gamma, catalytic subunit): IAGP from ClinVar PMID:11431686; IAGP from ClinVar PMID:11555352; IAGP from ClinVar PMID:12210792
- PPP1CB (protein phosphatase 1 catalytic subunit beta): IAGP from ClinVar PMID:25741868
- PQBP1 (polyglutamine binding protein 1): IAGP from ClinVar PMID:25741868
- PRX (periaxin): IAGP from ClinVar PMID:25741868; IAGP from ClinVar PMID:37091313
- PYGM (glycogen phosphorylase, muscle associated): IAGP from ClinVar PMID:16199547; IAGP from ClinVar PMID:16786513; IAGP from ClinVar PMID:25741863; 3 more
- SBF1 (SET binding factor 1): IAGP from ClinVar PMID:17576681; IAGP from ClinVar PMID:23749797; IAGP from ClinVar PMID:25741868; 3 more
- SCN11A (sodium voltage-gated channel alpha subunit 11): IAGP from ClinVar PMID:25741868
- SH3TC2 (SH3 domain and tetratricopeptide repeats 2): IAGP from ClinVar PMID:25741868; IAGP from ClinVar PMID:28492532
- SMC1A (structural maintenance of chromosomes 1A): IAGP from ClinVar PMID:25741868
- TRIO (trio Rho guanine nucleotide exchange factor): IAGP from ClinVar PMID:37091313
- TRPV4 (transient receptor potential cation channel subfamily V member 4): IAGP from ClinVar PMID:25741868; IAGP from ClinVar PMID:26467025
- TRRAP (transformation/transcription domain associated protein): IAGP from ClinVar PMID:25741868
- TTN (titin): IAGP from ClinVar PMID:18414213; IAGP from ClinVar PMID:22335739; IAGP from ClinVar PMID:23396983; 4 more
- TTR (transthyretin): IAGP from ClinVar PMID:1335038; IAGP from ClinVar PMID:25741868
- TWNK (twinkle mtDNA helicase): IAGP from ClinVar PMID:25741868; IAGP from ClinVar PMID:27551684
- ZFYVE26 (zinc finger FYVE-type containing 26): IAGP from ClinVar PMID:25741868; IAGP from ClinVar PMID:37091313

Genes annotated directly: IAGP from ClinVar (4):
COQ8B, TCF4, SCYL1, HARS1
